membraneless organelle assembly
Gallus gallus, Gene Ontology annotations

The aggregation, arrangement and bonding together of a set of components to form a non-membrane-bounded organelle.

Identifier: GO:0140694
Synonyms: non-membrane-bounded organelle assembly; non-membrane-bounded organelle formation; non-membrane-enclosed organelle assembly; non-membrane-enclosed organelle formation
Parent terms: is a organelle assembly
Child terms with annotated genes: myofibril assembly (49); P-body assembly (11); cytoplasmic stress granule assembly (16); ribosome assembly (48); spindle assembly (61); kinetochore assembly (22); centriole assembly (25); lipid droplet formation (9); terminal web assembly (1)
Aspect: biological process
Evidence codes: IEA electronic annotation

Genes annotated directly: involved in, IEA (8):
AR FXR1 WNK1 ALKBH5 SQSTM1 JMJD6 PSPC1 FMR1

Further genes annotated to more specific terms (235):
A0A8V0Y055, A0A8V0YA44, A0A8V0ZUU8, AAAS, ABRAXAS1, ABRAXAS2, ACTA1, ACTN1, ACTN2, AGO2, ANKRD1, ARHGEF10, ATXN2, AUP1, BBS5, BCCIP, BOP1, BRIX1, C1QBP, C2CD3, C9orf72, CAPN3, CASQ2, CCDC57, CCDC61,
CCDC66, CCP110, CDC20B, CDK2, CDK5RAP2, CDS1, CDS2, CENPA, CENPC, CENPE, CENPH, CENPI, CENPJ, CENPK, CENPN, CENPO, CENPP, CENPT, CENPW, CENPX, CEP135, CEP152, CEP192, CEP44, CEP63,
CEP85, CETN2, CETN4, CFLAR, CLASP2, CSDE1, CSNK1D, CSRP1, CSRP3, DAB2IP, DCAF13, DDB1, DDX28, DDX6, DEUP1, DHX29, DHX30, DHX37, DLGAP5, DYNC1H1, EDC3, EFL1, EIF1AX, EIF2A, EIF2S1,
EIF4ENIF1, EIF5B, EIF6, ERAL1, FASTKD2, FHOD3, FLII, G3BP1, GLTSCR2, GOLGA2, GRB7, GTPBP10, GTPBP6, H3-3B, HAUS1, HAUS2, HAUS3, HAUS6, HAUS8, HDAC3, HECA, HJURP, IGFN1, INCENP, INCENPL,
INO80, ITGB3BP, KIAA0753, KIF11, KIF20B, KIF23, KIF2A, KIF4B, KNTC1, KRT24, KRT8, LMOD1, LMOD2, LMOD3, LOC101751348, LOC107050773, LOC107057318, LOC429032, LSM14A, LSM4, MALSU1, MAP10, MAP9, MAPRE2, MAPRE3,
MCAT, MDN1, METTL15, MIS12, MIS18A, MOSPD2, MPV17L2, MRM2, MRM3, MRPS2, MRTO4, MTERF3, MTG1, MTG2, MYBPC2, MYBPC3, MYBPHL, MYH11, MYL6, MYL9, MYLK3, MYOM1, MYOM2, MYOM3, MYOZ1,
MYOZ2, MYPN, MZT1, NASP, NCOR1, NDC80, NDUFAB1, NEB, NEBL, NEK2, NEURL2, NIP7, NOA1, NOP2, NRAP, NSUN2, NSUN4, NUMA1, NUP62CL, OGFOD1, OIP5, PATL1, PATL2, PDGFRB, PGM5,
PIBF1, PISD, PLK4, POC1B, POGZ, PRC1, PRICKLE1, PRKDC, PROX1, PRRC2C, PTEN, PWP2, RAB11A, RACGAP1, RBFA, RBM14, RC3H1, RCC1, RCC1L, RNASE6, RPF2, RPL5, RPS28, RPSA2, RRP7A,
RRS1, RTTN, SASS6, SBDS, SIX5, SKA3, SMC3, SPICE1, SQLE, STAG2, TCAP, TCP10, TFB1M, TMOD1, TMOD2, TNNT2, TNNT3, TNRC6A, TPX2, TUBGCP2, TUBGCP3, TUBGCP4, TUBGCP5, TUBGCP6, UHRF1,
VIL1, WASHC5, WDR1, WDR90, WRAP73, XRCC5, YTHDF2, YTHDF3, ZFYVE1, ZNF207
